Set: PMC8519939-41525 2021 248 MOESM5 ESM.xlsx-KRAS 600 UP V1 DN-Ensemble Gene ID
Species: Homo sapiens
Database: Enrichr library Rummagene signatures
Study: PMC8519939
Set type: gene sets mined from supplementary tables of open-access papers
Resource: https://rummagene.com/

Labelled up (291):
ABCB1, ABCB11, ABCG4, ACKR3, ACTG2, ADAMTS9, ADRA2B, AKR1B10, AKR1B15, AMBN, ANKRD1, APBB3, APOB, APOL1, APOL2, APOL3, APOL4, AQP6, ARHGAP28, ARHGEF38, ART1, ATP2A3, ATP6V1B1, BBC3, BCL11B,
BLNK, BRDT, BST2, C1QL1, C5AR2, C8A, CA5B, CACNA1I, CADM4, CALCA, CALML3, CALML5, CAMK1D, CATSPERB, CBL, CCDC33, CCR8, CD207, CD248, CD300A, CD36, CD40LG, CDH16, CEACAM1, CEACAM5,
CEACAM6, CEACAM7, CGREF1, CHRM2, CHRNG, CIITA, CKM, CLCA2, CLDN8, CLIC3, CNGB1, CNR2, CNTFR, COBL, COL2A1, COLEC10, CRABP2, CRYGD, CSDC2, CSPG4, CT55, CTSW, CXCL14, CYP2C18, CYP2C19,
CYP2C9, DDX51, DENND1C, DLK2, DLX6, DPT, DPYS, DSG1, DSG3, DTNB, DTX2, EDAR, EDIL3, EDN1, EDN2, ENPP1, EPHB3, EPHB6, EPHX2, FCGBP, FETUB, FGF4, FGFR3, FGGY, FOLR2,
FOLR3, FOXI1, FRAS1, GADD45G, GBP1, GBP2, GBP3, GKN1, GP2, GPR173, GPR52, GRM2, HAAO, HLA-DOA, HOXB8, HOXC8, HRH3, HSPB8, HTR1B, HTR1D, HYAL4, IFI44L, IFNA1, IFNA10, IFNA13,
IFNA14, IFNA16, IFNA17, IFNA2, IFNA21, IFNA4, IFNA5, IFNA6, IFNA7, IFNA8, IL19, IL5, IMPA2, IVL, KCNE1, KCNMB1, KCNMB2, KCNQ3, KLF3, KLF8, KLK12, KLK7, KRT1, KRT13, KRT16,
KRT17, KRT33A, KRT4, LFNG, LGALS7, LGALS7B, LGALS9, LGALS9B, LGALS9C, LRRC31, LY6D, LYPD3, MAGIX, MAML3, MAP2K6, MAPRE3, MAST3, MATN2, MCHR1, MLANA, MNDA, MTNR1A, MTSS2, MUC5AC, MX1,
MX2, MXD3, MXRA8, MYL9, MYOM2, NAALADL1, NCR3, NEU3, NINJ1, NKX6-1, NOS1, NOX3, NPC1L1, NR0B2, NR1I3, NRXN3, NTF3, NYNRIN, OAS1, OLFML2A, P2RX1, PCDHB1, PCDHGB6, PCYT1B, PDE11A,
PDE6B, PGLYRP1, PIK3C2B, PIP5K1C, PLAAT1, PLBD1, PLEKHH3, PNMT, PODNL1, PPFIA3, PROC, PRODH, PROP1, PRRG4, PRTN3, PSG1, PSG3, PSG4, PSG6, PSG7, PSG8, PSG9, PTPRCAP, PTPRH, PTPRU,
PYHIN1, RAMP3, RASAL1, RBIS, RRAD, RTP4, RUNDC3B, RYR2, S100A7, S100A7A, S100A7P3, SCGB1A1, SCGN, SCN10A, SCN7A, SDS, SERPINB13, SERPING1, SIDT1, SIT1, SLAMF1, SLC29A3, SLC30A4, SLC3A1, SLC5A2,
SLC6A14, SLC6A3, SLC9A7, SMPDL3B, SOX11, SPATA6, SPRR1A, SPRR1B, SPRR3, SPTBN2, SYNPO, TAGLN, TAS2R4, TEX15, TGFB2, TGM1, THBD, THNSL2, THRB, TM4SF4, TMEM8B, TNFRSF13B, TNFSF10, TNNI3, TREM2,
TRH, TRPM2, TTLL1, TUBAL3, UGT2A3, VAV3, VGLL3, VILL, WHRN, WNT16, XAF1, YBX2, YOD1, ZBP1, ZBTB16, ZNF750
